Burn injury
Homo sapiens, Enrichr library DisGeNET

Set type: genes associated with a disease
Resource: https://www.disgenet.org

Genes (9):
IL1A, IL1B, PTGS2, IL6, TNF, NOS2, MPO, POMC, IL10
